Phenotype: resistance to chemicals: decreased (boromycin)
Species: Saccharomyces cerevisiae S288C
Database: Saccharomyces Genome Database phenotype annotations
Parent terms: is a resistance to chemicals: decreased

Genes whose perturbation gives this phenotype (24):
- YPT7 (Rab family GTPase YPT7): null, homozygous diploid, systematic mutation set PMID:24360837
- FET4 (Fet4p): null, homozygous diploid, systematic mutation set PMID:24360837
- VPS41 (Vps41p): null, homozygous diploid, systematic mutation set PMID:24360837
- SND2 (Snd2p): null, homozygous diploid, systematic mutation set PMID:24360837
- VAM7 (Vam7p): null, homozygous diploid, systematic mutation set PMID:24360837
- PEP12 (SNAP receptor PEP12): null, homozygous diploid, systematic mutation set PMID:24360837
- RVS161 (amphiphysin-like protein RVS161): null, homozygous diploid, systematic mutation set PMID:24360837
- VAM6 (Vam6p): null, homozygous diploid, systematic mutation set PMID:24360837
- VAM3 (SNAP receptor VAM3): null, homozygous diploid, systematic mutation set PMID:24360837
- TRM9 (tRNA (carboxymethyluridine(34)-5-O)-methyltransferase): null, homozygous diploid, systematic mutation set PMID:24360837
- APL6 (AP-3 complex subunit beta): null, homozygous diploid, systematic mutation set PMID:24360837
- APL5 (Apl5p): null, homozygous diploid, systematic mutation set PMID:24360837
- GYP1 (GTPase-activating protein GYP1): null, homozygous diploid, systematic mutation set PMID:24360837
- ARL3 (Arf family GTPase ARL3): null, homozygous diploid, systematic mutation set PMID:24360837
- MON1 (guanine nucleotide exchange factor MON1): null, homozygous diploid, systematic mutation set PMID:24360837
- SWA2 (auxilin-like protein SWA2): null, homozygous diploid, systematic mutation set PMID:24360837
- CCZ1 (Ccz1p): null, homozygous diploid, systematic mutation set PMID:24360837
- APM3 (Apm3p): null, homozygous diploid, systematic mutation set PMID:24360837
- GCS1 (GTPase-activating protein GCS1): null, homozygous diploid, systematic mutation set PMID:24360837
- ERD1 (Erd1p): null, homozygous diploid, systematic mutation set PMID:24360837
- VPH1 (H(+)-transporting V0 sector ATPase subunit a): null, homozygous diploid, systematic mutation set PMID:24360837
- VPS38 (Vps38p): null, homozygous diploid, systematic mutation set PMID:24360837
- APS3 (Aps3p): null, homozygous diploid, systematic mutation set PMID:24360837
- SPC110 (Spc110p): null, heterozygous diploid, systematic mutation set PMID:24360837
